# GO0005332 gamma aminobutyric acid:sodium symporter activity

Organism: Homo sapiens
Source: miEAA, miRWalk GO mature

microRNAs (2):
hsa-miR-335-5p, hsa-miR-342-3p
